Organism: Xenopus tropicalis
Source: Alliance of Genome Resources disease annotations
Evidence codes: IEA electronic annotation

Associated genes (1):
- uqcrc2 (ubiquinol-cytochrome c reductase core protein 2): implicated via orthology, IEA based on UQCRC2 (Hsa)

Disease: mitochondrial complex III deficiency nuclear type 5
A mitochondrial complex III deficiency characterized by neonatal onset of severe metabolic acidosis associated with hyperammonemia and hypoglycemia and that has material basis in homozygous mutation in the UQCRC2 gene on chromosome 16p12.
Identifier: DOID:0080114
Synonyms: MC3DN5; UQCRC2-RELATED CONDITION
Parent terms: is a mitochondrial complex III deficiency
